Organism: Drosophila melanogaster
Source: FlyBase gene groups

Gustatory receptor-like (GRL) (10):
- Grl36a (Gustatory receptor-like 36a)
- Grl36b (Gustatory receptor-like 36b)
- Grl40a (Gustatory receptor-like 40a)
- Grl43a (Gustatory receptor-like 43a)
- Grl58a (Gustatory receptor-like 58a)
- Grl62a (Gustatory receptor-like 62a)
- Grl62b (Gustatory receptor-like 62b)
- Grl62c (Gustatory receptor-like 62c)
- Grl65a (Gustatory receptor-like 65a)
- GrlHz (Gustatory receptor-like Holozoa)

Gustatory receptors (GUSTR) (60):
- Gr64e (Gustatory receptor 64e)
- Gr8a (Gustatory receptor 8a)
- Gr89a (Gustatory receptor 89a)
- Gr77a (Gustatory receptor 77a)
- Gr43a (Gustatory receptor 43a)
- Gr64b (Gustatory receptor 64b)
- Gr59a (Gustatory receptor 59a)
- Gr21a (Gustatory receptor 21a)
- Gr85a (Gustatory receptor 85a)
- Gr36b (Gustatory receptor 36b)
- Gr47a (Gustatory receptor 47a)
- Gr22a (Gustatory receptor 22a)
- Gr93c (Gustatory receptor 93c)
- Gr98d (Gustatory receptor 98d)
- Gr59b (Gustatory receptor 59b)
- Gr58a (Gustatory receptor 58a)
- Gr22d (Gustatory receptor 22d)
- Gr22f (Gustatory receptor 22f)
- Gr58c (Gustatory receptor 58c)
- Gr93d (Gustatory receptor 93d)
- Gr10a (Gustatory receptor 10a)
- Gr64d (Gustatory receptor 64d)
- Gr22e (Gustatory receptor 22e)
- Gr64f (Gustatory receptor 64f)
- Gr66a (Gustatory receptor 66a)
- Gr57a (Gustatory receptor 57a)
- Gr98a (Gustatory receptor 98a)
- Gr10b (Gustatory receptor 10b)
- Gr5a (Gustatory receptor 5a)
- Gr2a (Gustatory receptor 2a)
- Gr59f (Gustatory receptor 59f)
- Gr93a (Gustatory receptor 93a)
- Gr22b (Gustatory receptor 22b)
- Gr28b (Gustatory receptor 28b)
- Gr47b (Gustatory receptor 47b)
- Gr64a (Gustatory receptor 64a)
- Gr32a (Gustatory receptor 32a)
- Gr36a (Gustatory receptor 36a)
- Gr59d (Gustatory receptor 59d)
- Gr97a (Gustatory receptor 97a)
- Gr9a (Gustatory receptor 9a)
- Gr61a (Gustatory receptor 61a)
- Gr58b (Gustatory receptor 58b)
- Gr28a (Gustatory receptor 28a)
- Gr36c (Gustatory receptor 36c)
- Gr94a (Gustatory receptor 94a)
- Gr64c (Gustatory receptor 64c)
- Gr68a (Gustatory receptor 68a)
- Gr59e (Gustatory receptor 59e)
- Gr93b (Gustatory receptor 93b)
- Gr98b (Gustatory receptor 98b)
- Gr63a (Gustatory receptor 63a)
- Gr23a (Gustatory receptor 23a)
- Gr39b (Gustatory receptor 39b)
- Gr92a (Gustatory receptor 92a)
- Gr98c (Gustatory receptor 98c)
- Gr22c (Gustatory receptor 22c)
- Gr39a (Gustatory receptor 39a)
- Gr33a (Gustatory receptor 33a)
- Gr59c (Gustatory receptor 59c)

Citrate transporter-like domain/arsb-like transporters (ARSB) (5):
CG11262, CG13801, CG31693, hoe1, hoe2

Gene group: Ion channels of unclassified conductance (UIC)
Identifier: FBgg0001859
Parent terms: subgroup of Ion channels by conductance (ICC)
Child terms with annotated genes: Gustatory receptor-like (GRL) (10); Gustatory receptors (GUSTR) (60); Citrate transporter-like domain/arsb-like transporters (ARSB) (5)
